fur-KO iModulon
Escherichia coli K-12 MG1655, iModulonDB, dataset precise278

Function: Accounts for fur knock-out
Category: Genomic Alterations
Method: independent component analysis of an RNA expression compendium
Expression variance explained: 0.00%

Member genes:
- fur (b0683): DNA-binding transcriptional dual regulator Fur [Transcription]
- sulA (b0958): cell division inhibitor SulA [Cell cycle control, cell division, chromosome partitioning]
- xisE (b1141): e14 prophage; putative excisionase [Function unknown]
- ymfJ (b1144): e14 prophage; protein YmfJ
- ymfL (b1147): e14 prophage; uncharacterized protein YmfL
- ynfM (b1596): putative transporter YnfM [Amino acid transport and metabolism]
- yebG (b1848): DNA damage-inducible protein YebG [Function unknown]
- recN (b2616): DNA repair protein RecN [Replication, recombination and repair]
- ygaY_1 (b2681_1)
- mtr (b3161): tryptophan:H(+) symporter Mtr [Amino acid transport and metabolism]
- icdC (b4519): protein IcdC [Energy production and conversion]
- yjjZ (b4567): protein YjjZ [Function unknown]
- aaaE (b4693): e14 prophage
